Eidolon helvum: curated Gene Ontology annotations
Source: UniProt-GOA
Evidence codes: ISS sequence or structural similarity

autophagosome assembly (biological process, GO:0000045)
- STING1 (Stimulator of interferon genes protein): involved in, ISS

cGAS/STING signaling pathway (biological process, GO:0140896)
- STING1: involved in, ISS

mitochondrial electron transport, NADH to ubiquinone (biological process, GO:0006120)
- MT-ND2 (NADH-ubiquinone oxidoreductase chain 2): involved in, ISS

mitochondrial respiratory chain complex I assembly (biological process, GO:0032981)
- MT-ND2: involved in, ISS

NADH dehydrogenase (ubiquinone) activity (molecular function, GO:0008137)
- MT-ND2: enables, ISS

proton channel activity (molecular function, GO:0015252)
- STING1: enables, ISS

signaling adaptor activity (molecular function, GO:0035591)
- STING1: enables, ISS

Golgi membrane (cellular component, GO:0000139)
- STING1: located in, ISS

endoplasmic reticulum membrane (cellular component, GO:0005789)
- STING1: located in, ISS

endoplasmic reticulum-Golgi intermediate compartment membrane (cellular component, GO:0033116)
- STING1: located in, ISS

extracellular region (cellular component, GO:0005576)
- APOC1 (Apolipoprotein C-I): located in, ISS

mitochondrial inner membrane (cellular component, GO:0005743)
- MT-ND2: located in, ISS

mitochondrial outer membrane (cellular component, GO:0005741)
- STING1: located in, ISS

plasma membrane (cellular component, GO:0005886)
- STING1: located in, ISS
